Transcription factor: Sox3 (SRY (sex determining region Y)-box 3) (part 1 of 2)
Species: Mus musculus
Database: TFLink, small- and large-scale evidence

Targets (4612):
1700056E22Rik, 1700064H15Rik, 1700102P08Rik, 1810024B03Rik, 2010109A12Rik, 2210016L21Rik, 2310033P09Rik, 2610021A01Rik, 3110001I22Rik, 4921504E06Rik, 4930503L19Rik, 4930519G04Rik, 4933407L21Rik, 4933424G06Rik, 4933427D14Rik, 4933430I17Rik, 5530401A14Rik, 5730596B20Rik, 6430548M08Rik, 6430550D23Rik, 9130230L23Rik, 9330159F19Rik, 9430015G10Rik, A130057D12Rik, A230052G05Rik,
A430033K04Rik, AA474408, Aacs, Aagab, Aamdc, Aars1, Aasdh, Aasdhppt, Aatf, Aatk, Abca4, Abca7, Abca8b, Abcb6, Abcb7, Abcb8, Abcc10, Abcd1, Abce1, Abcf3, Abcg1, Abcg2, Abhd11, Abhd12, Abhd13,
Abhd14a, Abhd14b, Abhd17a, Abhd17b, Abhd4, Abi2, Abitram, Abl1, Abl2, Ablim1, Ablim2, Abtb1, Acaa1a, Acaca, Acad8, Acap3, Acbd5, Acbd7, Acly, Aco2, Acot1, Acot13, Acot2, Acot9, Acox1,
Acox3, Acp2, Acsm3, Actb, Actl6a, Actl6b, Actn4, Actr1b, Actr3, Actr6, Acvr1c, Acvr2a, Acyp1, Adam11, Adam15, Adam17, Adamts1, Adamts12, Adamts15, Adamts16, Adamts6, Adamts7, Adamtsl1, Adamtsl2, Adamtsl5,
Adar, Adarb1, Adat3, Adck1, Adcyap1r1, Add1, Add3, Adgra2, Adgrg1, Adgrg2, Adgrl2, Adgrv1, Adh5, Adipor2, Adnp, Adnp2, Ado, Adpgk, Adprs, Adrm1, Adss2, Aen, Afap1, Aftph, Agbl2,
Agbl5, Agfg1, Agfg2, Ago1, Agpat4, Agrn, Agtpbp1, Ahcyl2, Ahdc1, Ahi1, Ahsa1, Ahsa2, Aig1, Aimp2, Airim, Ajuba, Ak1, Akap10, Akap11, Akap13, Akap14, Akap6, Akap9, Akip1, Akirin2,
Akr1a1, Akr1e1, Akt2, Aktip, Alad, Aldh16a1, Aldh18a1, Aldh2, Aldh3a2, Aldh3b3, Aldh7a1, Aldoa, Alg12, Alg13, Alg2, Alg3, Alg5, Alkbh1, Alkbh3, Alkbh5, Alkbh6, Alkbh8, Aloxe3, Alpk1, Als2,
Alyref2, Amd1, Amdhd2, Ammecr1l, Amotl2, Ampd3, Amt, Amz2, Anapc10, Anapc13, Anapc15, Anapc2, Anapc4, Anapc7, Angel1, Angpt1, Angpt2, Angptl2, Ank1, Ank2, Ank3, Ankdd1b, Ankef1, Ankfy1, Ankhd1,
Ankib1, Ankle2, Ankmy2, Ankra2, Ankrd10, Ankrd12, Ankrd13a, Ankrd13c, Ankrd16, Ankrd22, Ankrd27, Ankrd37, Ankrd40, Ankrd45, Ankrd54, Ankrd6, Ankrd9, Anks3, Ankub1, Ano6, Anp32a, Anp32e, Ap1ar, Ap1g1, Ap1m1,
Ap1s1, Ap2a1, Ap2b1, Ap2m1, Ap2s1, Ap3d1, Ap3m2, Ap3s2, Ap4m1, Ap5m1, Ap5s1, Apba2, Apeh, Apex1, Apex2, Aplf, Apmap, Apoo, Aptx, Arf2, Arf3, Arf4, Arg1, Arhgap1, Arhgap12,
Arhgap18, Arhgap19, Arhgap21, Arhgap24, Arhgap26, Arhgap28, Arhgdia, Arhgdig, Arhgef1, Arhgef12, Arhgef17, Arhgef2, Arhgef26, Arhgef37, Arhgef40, Arhgef6, Arid1a, Arid1b, Arid2, Arid3b, Arid4a, Arid4b, Arid5b, Arih1, Arl2,
Arl4a, Arl5b, Arl6ip5, Armc1, Armc3, Armc6, Armc8, Armcx1, Armcx2, Armcx4, Armh1, Arnt, Arpc1a, Arpin, Arpp19, Arrb1, Arrdc2, Arrdc3, Arrdc4, Arsk, Art3, Arv1, Asb1, Asb13, Asb4,
Asb6, Asb7, Ascc3, Ascl1, Asf1a, Asf1b, Ash2l, Asph, Asphd2, Aspm, Ass1, Astn1, Asxl1, Asxl3, Atad2, Atad2b, Atad5, Ate1, Atf1, Atf5, Atf6, Atf7, Atg16l2, Atg7, Atm,
Atoh1, Atosa, Atosb, Atp10d, Atp1a1, Atp1b1, Atp2c1, Atp5if1, Atp5mc1, Atp5mc3, Atp5mf, Atp5pb, Atp6ap1, Atp6v0d1, Atp6v0d2, Atp6v0e, Atp6v1d, Atp6v1f, Atp6v1g1, Atp8b2, Atp9a, Atp9b, Atpaf2, Atraid, Atrx,
Atxn2, Atxn7l1, Atxn7l2, AU040320, AU041133, Aup1, Aurka, AW554918, Axin1, Axin2, Azi2, Azin1, B3galnt2, B4galnt1, B4galt5, B930094E09Rik, B9d1, B9d2, Babam1, Babam2, Bach2, Bad, Bag4, Bahcc1, Baiap2l1,
Banf1, Banp, Bax, Baz1b, Baz2a, Baz2b, BB014433, Bbc3, Bbs5, BC024139, BC024978, BC025920, BC048562, Bcam, Bcan, Bcap31, Bcar3, Bcas3, Bcdin3d, Bckdha, Bcl2l11, Bcl2l2, Bcl7a, Bcl7b, Bcl7c,
Bcl9, Bcl9l, Bcor, Bcr, Bcs1l, Bdh2, Bend5, Best1, Bfar, Bfsp1, Bfsp2, Bicd2, Bicdl1, Bin3, Birc2, Birc6, Bivm, Blcap, Blm, Bloc1s1, Bloc1s3, Blvra, Blzf1, Bmal1, Bmf,
Bmpr1b, Bmpr2, Bms1, Bmyc, Bod1, Bod1l, Bola1, Bola2, Borcs6, Borcs8, Brca1, Brca2, Brcc3, Brd3, Brd4, Brd8, Brd9, Brf1, Brf2, Brinp2, Brip1, Brix1, Brme1, Brms1, Brpf1,
Bscl2, Btbd10, Btbd17, Btbd2, Btbd8, Btbd9, Btd, Btf3l4, Btg1, Btg2, Btn2a2, Btrc, Bzw2, C1d, C1qtnf3, C2cd5, C8g, Ca14, Ca3, Ca9, Cab39, Cables1, Cabyr, Cacna1b, Cacnb1,
Cacnb3, Cactin, Cacul1, Cacybp, Cad, Cadm2, Cage1, Calcoco1, Cald1, Calm1, Calm2, Calm3, Calu, Camk2a, Camk2d, Camkmt, Caml, Camsap2, Cand1, Canx, Cap1, Capn10, Capn3, Caprin1, Caprin2,
Capza1, Capza2, Capzb, Card10, Carhsp1, Carm1, Carnmt1, Caskin2, Casp8ap2, Casq2, Castor2, Cat, Catsper2, Catspere2, Cbarp, Cbfa2t3, Cbfb, Cblb, Cbll1, Cbx1, Cbx2, Cbx5, Cbx8, Cby1, Cc2d1a,
Ccar1, Ccar2, Ccdc107, Ccdc116, Ccdc117, Ccdc12, Ccdc124, Ccdc126, Ccdc127, Ccdc141, Ccdc150, Ccdc163, Ccdc171, Ccdc174, Ccdc18, Ccdc180, Ccdc184, Ccdc191, Ccdc28a, Ccdc30, Ccdc33, Ccdc34, Ccdc40, Ccdc47, Ccdc51,
Ccdc57, Ccdc59, Ccdc62, Ccdc66, Ccdc71, Ccdc71l, Ccdc77, Ccdc81, Ccdc85c, Ccdc88c, Ccin, Cckar, Ccn2, Ccnb1, Ccnd1, Ccnd3, Ccnf, Ccng1, Ccng2, Ccni, Ccnj, Ccnjl, Ccnt1, Ccnt2, Ccp110,
Cct3, Cct4, Cct8, Ccz1, Cd151, Cd1d1, Cd2bp2, Cd300ld, Cd44, Cd46, Cd82, Cdan1, Cdc123, Cdc16, Cdc20, Cdc23, Cdc25a, Cdc25b, Cdc40, Cdc42bpb, Cdc42ep3, Cdc42se1, Cdc42se2, Cdc5l, Cdc7,
Cdca2, Cdca3, Cdca5, Cdca7l, Cdca8, Cdh10, Cdh2, Cdh6, Cdip1, Cdipt, Cdiptos, Cdk1, Cdk11b, Cdk12, Cdk2ap1, Cdk4, Cdk5, Cdk5rap2, Cdkn1b, Cdkn2a, Cdkn2aip, Cdkn2d, Cdr2, Cdv3, Cebpz,
Celf2, Celf3, Celf6, Celsr1, Cenatac, Cenpb, Cenpf, Cenpl, Cenpo, Cenpu, Cenpw, Cenpx, Cep104, Cep112, Cep120, Cep128, Cep131, Cep170, Cep350, Cep41, Cep44, Cep63, Cep70, Cep85, Cep89,
Cep95, Cep97, Cept1, Cer1, Cerkl, Cers2, Cers6, Cert1, Ces1d, Cfap100, Cfap126, Cfap144, Cfap20, Cfap210, Cfap251, Cfap298, Cfap44, Cfap57, Cfap61, Cfap69, Cfap91, Cfap97d1, Cfap97d2, Cfdp1, Cfl1,
Cgrrf1, Chac2, Chaf1b, Chchd1, Chchd2, Chchd3, Chchd4, Chd1, Chd2, Chd3, Chd4, Chd6, Chd7, Chd9, Chek1, Chek2, Cherp, Chfr, Chid1, Chka, Chm, Chmp7, Chn1, Chn2, Chordc1,
Chp1, Chpf2, Chrna4, Chrnb2, Chst11, Chst2, Chsy1, Chtf18, Chtop, Ciao2a, Ciao3, Ciapin1, Ciart, Cibar2, Cic, Cilk1, Cinp, Cipc, Cirbp, Cit, Cited2, Ckap2, Ckap2l, Ckap5, Ckb,
Cks1b, Cks2, Clasp1, Clasrp, Clca4b, Cldn14, Clec12b, Clec2h, Clhc1, Clip1, Clk1, Clk4, Cln3, Cln5, Cln8, Clock, Clp1, Clpb, Clptm1, Clta, Cltc, Clu, Cluh, Clxn, Cmc1,
Cmc4, Cmtm7, Cmtr2, Cnbd2, Cnih1, Cnih4, Cnn3, Cnot1, Cnot10, Cnot12, Cnot3, Cnot9, Cnpy1, Cnpy2, Cnr1, Cntn4, Cntn6, Cntnap2, Coa4, Coasy, Cog3, Cog5, Col11a1, Col18a1, Col19a1,
Col27a1, Col2a1, Col5a1, Col9a3, Colgalt1, Commd3, Commd6, Cope, Cops2, Cops4, Cops5, Cops8, Copz1, Coq8a, Coq8b, Coro1a, Coro2b, Coro7, Cox11, Cox15, Cox16, Cox18, Cox20, Cox4i1, Cox5a,
Cox6a1, Cox7a2, Cox7c, Cox8a, Cp, Cpa2, Cpa5, Cpa6, Cpap, Cpeb2, Cplane1, Cpne1, Cpsf1, Cpsf2, Cpsf4, Cpsf4l, Cpsf6, Crabp2, Cracd, Cradd, Cramp1, Crat, Creb3l2, Creb3l3, Creb3l4,
Crebzf, Creld2, Crhr2, Crip2, Cript, Crlf2, Crls1, Crnkl1, Crppa, Crtc1, Crtc3, Cryba2, Cryga, Cryge, Csde1, Csf1, Csgalnact2, Csnk1g1, Csnk2a1, Cspp1, Csrnp2, Csrnp3, Csrp1, Cst3, Cstf1,
Cstf2t, Cstf3, Ctbp2, Ctc1, Ctdp1, Ctif, Ctnnb1, Ctnnbl1, Ctsa, Ctsd, Ctso, Cttnbp2, Cttnbp2nl, Ctxn2, Cul1, Cul2, Cuta, Cutc, Cux1, Cux2, Cwc25, Cwc27, Cxxc1, Cxxc4, Cyb5r1,
Cyb5rl, Cyc1, Cyfip1, Cyp1b1, Cyp26b1, Cyp39a1, Cyp4f15, Cyp4f17, Cyp51, Cyren, Cystm1, Cyth1, Cyth2, Cyth3, D3Ertd751e, D8Ertd738e, Daam1, Dab2, Dact3, Dad1, Dagla, Dap, Dapk1, Dapk3, Dars2,
Dazap1, Dbil5, Dbn1, Dbp, Dbr1, Dbx1, Dcaf1, Dcaf12, Dcaf15, Dcakd, Dclk1, Dclre1a, Dct, Dctn2, Dctn6, Dcun1d1, Dcun1d3, Dcun1d4, Ddc, Ddhd2, Ddias, Ddit3, Ddit4, Ddr1, Ddx10,
Ddx17, Ddx21, Ddx31, Ddx39a, Ddx42, Ddx49, Ddx50, Ddx54, Ddx55, Ddx56, Deaf1, Dedd, Dedd2, Def8, Dennd1a, Dennd2a, Dennd2b, Dennd2c, Dennd4a, Dennd6b, Denr, Derl1, Derl3, Desi1, Dffb,
Dgat1, Dgki, Dglucy, Dguok, Dhcr24, Dhcr7, Dhodh, Dhrs11, Dhx29, Dhx30, Dhx32, Dhx35, Dhx38, Dhx40, Dhx8, Diaph1, Dipk1c, Disp1, Disp2, Dixdc1, Dkk1, Dleu7, Dlg2, Dlgap4, Dlgap5,
Dll1, Dll3, Dlx2, Dmac2, Dmap1, Dmrta2, Dmrtb1, Dmwd, Dna2, Dnaaf11, Dnaaf19, Dnaaf5, Dnah14, Dnai1, Dnai2, Dnaja1, Dnajb1, Dnajb4, Dnajb5, Dnajb6, Dnajb9, Dnajc12, Dnajc13, Dnajc14, Dnajc16,
Dnajc19, Dnajc24, Dnajc5, Dnajc7, Dnpep, Dnph1, Dnttip2, Dock4, Dock9, Dohh, Dok5, Donson, Dot1l, Dpagt1, Dpf1, Dpf3, Dph3, Dph5, Dpp3, Dpp9, Dpysl2, Dpysl5, Dram2, Drc11, Drg1,
Drosha, Dst, Dstn, Dthd1, Dtwd1, Dtx4, Dus1l, Dus2, Dus4l, Dusp10, Dusp11, Dusp15, Dusp16, Dusp18, Dusp23, Dusp3, Dusp4, Dusp5, Dusp6, Dusp7, Dut, Dux, Dync1i2, Dync1li2, Dync2h1,
Dync2i1, Dync2li1, Dynll1, Dynlt1, Dynlt2b, Dyrk1b, Dyrk4, Dzank1, Dzip1l, E130116L18Rik, E2f2, E2f3, E2f4, E2f7, E4f1, Eaf2, Eapp, Ebf1, Ebna1bp2, Ecd, Ece2, Ech1, Echdc3, Echs1, Eda2r,
Edc3, Edem1, Edem2, Edn1, Ednrb, Edrf1, Eef1a1, Eef1akmt1, Eef1akmt2, Eef1akmt4, Eef1d, Eef1g, Eef2kmt, Eefsec, Eeig2, Efcab11, Efcab14, Efcab7, Efemp1, Efhb, Efhc1, Efnb1, Efnb2, Efr3a, Efr3b,
Eftud2, Egln1, Egr1, Egr3, Ehbp1, Ehd4, Eid1, Eif1, Eif1ad, Eif2a, Eif2ak3, Eif2ak4, Eif2b1, Eif2b2, Eif2b4, Eif2b5, Eif2s1, Eif2s2, Eif3b, Eif3e, Eif3k, Eif3l, Eif4a1, Eif4a2, Eif4e,
Eif4e2, Eif4ebp1, Eif4enif1, Eif4g1, Eif4g2, Eif4h, Eif5b, Elac2, Elapor1, Elavl2, Elavl4, Elf1, Elk1, Elmo1, Elmo2, Eloa, Eloc, Elovl5, Elovl6, Elp4, Elp6, Emb, Emc10, Emg1, Emid1,
Eml5, Eml6, Emsy, Endog, Endov, Enkd1, Enoph1, Enpp3, Ensa, Entpd1, Entpd6, Entpd7, Entrep1, Eny2, Eogt, Ep400, Epb41, Epb41l1, Epb41l4a, Epb41l4b, Epc1, Epdr1, Epg5, Epha10, Epha2,
Epha7, Ephb1, Ephb3, Ephb4, Epm2aip1, Epn1, Epo, Epop, Eprs1, Eps8, Eral1, Erbin, Ercc1, Ercc6, Ercc6l2, Ergic3, Erh, Ermn, Ero1a, Ero1b, Erp29, Erp44, Esco1, Espl1, Esrra,
Esrrg, Esyt2, Etf1, Etl4, Etnk1, Etv1, Etv4, Etv5, Etv6, Evi5, Evi5l, Exd1, Exo5, Exoc1, Exoc3l4, Exoc5, Exog, Exosc2, Exosc4, Exosc5, Exosc8, Ext1, Extl3, Eya1, Eya3,
Ezh2, Ezr, F11, F2r, F3, Faap24, Fabp7, Fads2, Fah, Faim, Fam110a, Fam110d, Fam117a, Fam117b, Fam120b, Fam131a, Fam133b, Fam13a, Fam13c, Fam149b, Fam167a, Fam168a, Fam168b, Fam169a, Fam178b,
Fam181a, Fam184a, Fam204a, Fam216a, Fam219a, Fam219b, Fam222a, Fam227a, Fam227b, Fam229b, Fam234a, Fam53a, Fam53b, Fam76a, Fam89b, Fam90a1b, Fam98a, Fam98b, Fanca, Fancc, Fanci, Fancl, Farsa, Fas, Fasn,
Fat1, Fbf1, Fbh1, Fbxl12, Fbxl14, Fbxl17, Fbxl19, Fbxl20, Fbxl7, Fbxl8, Fbxo16, Fbxo27, Fbxo30, Fbxo31, Fbxo33, Fbxo36, Fbxo38, Fbxo47, Fbxo48, Fbxo5, Fbxo8, Fbxw4, Fbxw7, Fbxw8, Fdft1,
Fdps, Fdx2, Fdxacb1, Fdxr, Fem1a, Fem1b, Fen1, Ferd3l, Fermt2, Fgd3, Fgd4, Fgf15, Fgf3, Fgfbp1, Fgfbp3, Fgfr3, Fgl2, Fhad1, Fhit, Fhl1, Fign, Fignl1, Filip1, Filip1l, Fis1,
Fiz1, Fkbp3, Fkbp4, Fkbp7, Fkbp9, Fktn, Flnb, Flrt3, Flywch1, Flywch2, Fmc1, Fmn1, Fmnl3, Fn1, Fn3krp, Fnbp1l, Fnbp4, Fndc3a, Fndc3b, Fndc9, Fnip2, Fntb, Focad, Folr1, Fos,
Fosl2, Foxb1, Foxk1, Foxk2, Foxn2, Foxn3, Foxo6, Foxp1, Foxred1, Fpgs, Fras1, Frat1, Frat2, Frem1, Frmd4a, Frmd4b, Frmd8, Frs2, Fryl, Frzb, Fscn1, Fsip1, Fstl5, Ftsj1, Ftsj3,
Fubp1, Fubp3, Fundc1, Fus, Fut10, Fuz, Fxr2, Fyb1, Fyn, Fzd1, Fzd10, Fzd2, Fzd3, Fzd4, Fzd5, G0s2, G2e3, G3bp1, G3bp2, Gaa, Gabarapl2, Gabpb1, Gabpb2, Gadd45a, Gadd45b,
Gadd45g, Gal3st1, Galk2, Galns, Galnt10, Galr3, Gamt, Gan, Ganab, Gapvd1, Garin1a, Garin5a, Garnl3, Gart, Gas1, Gask1b, Gast, Gatad2a, Gatb, Gbp11, Gbp4, Gcat, Gcc2, Gck, Gcnt2,
Gdap1, Gde1, Gdf11, Gdpd1, Gdpd2, Gdpd5, Gemin4, Gemin8, Gen1, Gfod1, Gfod2, Gfpt1, Gfra1, Gfus, Gga3, Ggct, Ggn, Ggps1, Ghitm, Gid4, Gin1, Ginm1, Gins1, Gins3, Gipc1,
Gipc2, Git1, Git2, Gjc3, Glcci1, Gldc, Gle1, Glg1, Gli3, Glipr1, Glipr1l1, Glipr2, Glo1, Gls2, Glul, Gm10190, Gm10295, Gm10549, Gm10644, Gm10715, Gm10717, Gm10719, Gm10720, Gm10722, Gm10837,
Gm10840, Gm10941, Gm11168, Gm11627, Gm11733, Gm11992, Gm14137, Gm20390, Gm20422, Gm20458, Gm20521, Gm20715, Gm21738, Gm21974, Gm21992, Gm266, Gm26920, Gm26938, Gm26965, Gm28036, Gm28047, Gm28557, Gm28778, Gm29427, Gm42791,
Gm42878, Gm43720, Gm43738, Gm4491, Gm5113, Gm5464, Gm7008, Gm973, Gm9758, Gm9903, Gm9922, Gm9956, Gmcl1, Gmeb1, Gmfb, Gmfg, Gmnn, Gmppa, Gmppb, Gmpr2, Gmps, Gna11, Gna12, Gnai2, Gnaz,
Gnb1, Gnb2, Gne, Gng2, Gng7, Gnl2, Gnl3, Gnptab, Golga1, Golga4, Golga7, Golgb1, Golm2, Golph3l, Gorab, Gorasp1, Gpalpp1, Gpat4, Gpatch4, Gpatch8, Gpbp1l1, Gpc2, Gpd2, Gphn, Gpkow,
Gpm6a, Gpm6b, Gpn3, Gpr107, Gpr108, Gpr137, Gpr153, Gpr158, Gpr180, Gpr19, Gprc6a, Gprin1, Gpx1, Gpx8, Gramd2b, Gramd4, Grb10, Grcc10, Greb1, Grhl2, Grid2ip, Grifin, Grk4, Grk5, Grm3,
Grn, Gsdma, Gse1, Gsg1l, Gsk3a, Gss, Gsta4, Gstcd, Gstm1, Gstm7, Gstz1, Gsx1, Gtf2e1, Gtf2f1, Gtf2h1, Gtf2h2, Gtf2h3, Gtf2i, Gtf3c3, Gtf3c6, Gtpbp1, Gtpbp10, Gtpbp6, Gtse1, Gucd1,
Guf1, Gxylt1, Gypa, Gzmb, Gzmk, H2ac11, H2ac12, H2ac13, H2ac22, H2ac23, H2ac25, H2ac4, H2ac6, H2ac7, H2ac8, H2az1, H2az2, H2bc12, H2bc14, H2bc18, H2bc27, H2bc3, H2bc4, H2bc7, H2bc9,
H3-3a, H3c1, H3c2, H4c1, Hacd2, Hacl1, Hagh, Haghl, Hand1, Haus2, Haus3, Haus8, Hax1, Hbp1, Hc, Hcfc2, Hcn4, Hdac11, Hdac5, Hdac7, Hdac9, Hddc3, Hdgf, Hdgfl2, Hdhd3,
Hdlbp, Heatr3, Heatr6, Hectd3, Hectd4, Hecw2, Helq, Helz, Hemk1, Hemk2, Hepacam2, Herpud2, Hes1, Hes3, Hes5, Hes6, Hexim2, Hibadh, Hic2, Hif1a, Hikeshi, Hint1, Hint2, Hip1, Hipk2,
Hist1h2ap, Hk1, Hmbox1, Hmg20b, Hmgb1, Hmgb3, Hmgcr, Hmmr, Hnrnpa2b1, Hnrnpa3, Hnrnpab, Hnrnpc, Hnrnpdl, Hnrnpf, Hnrnph1, Hnrnph3, Hnrnpk, Hnrnpl, Hnrnpr, Hnrnpu, Hnrnpul1, Homer1, Homer3, Hopx, Hoxa1,
Hoxa2, Hoxb1, Hoxb2, Hoxb3, Hoxb9, Hoxc10, Hoxc4, Hoxc5, Hoxd3, Hp1bp3, Hpgd, Hpgds, Hps3, Hps4, Hps5, Hrob, Hs3st3b1, Hsbp1, Hscb, Hsd11b2, Hsd17b7, Hsdl2, Hsp90aa1, Hsp90ab1, Hsp90b1,
Hspa13, Hspa2, Hspa8, Hspa9, Hspb6, Hspb8, Hspbap1, Hspbp1, Hspd1, Hspe1, Hspg2, Hsph1, Htatsf1, Htr2b, Htr5a, Htr5b, Htra1, Htra2, Hus1, Huwe1, Hvcn1, Hyal1, Hycc2, Hyls1, Ibtk,
Icam5, Ice1, Id1, Idh3a, Idh3b, Idi1, Idua, Ier5, Ier5l, Iffo1, Ifih1, Ifit2, Ifitm1, Ifitm7, Ifnar1, Ift122, Ift140, Ift172, Ift27, Ift38, Ift52, Ift57, Ift81, Iftap, Igdcc3,
Igf1, Igf2bp1, Igfbp2, Ighmbp2, Igsf9, Il15ra, Il1r2, Il1rn, Il3ra, Il4i1, Il5ra, Il9r, Ilf2, Ilf3, Immp1l, Imp4, Impdh2, Inava, Ing3, Ing4, Ing5, Inip, Inka2, Ino80c, Ino80d,
Inpp5f, Inpp5k, Inppl1, Insig1, Insm1, Insr, Ints1, Ints12, Ints2, Ints3, Ints4, Ints5, Ints6, Ints9, Invs, Ip6k1, Ip6k2, Ipcef1, Ipo11, Ipo7, Ipp, Iqcb1, Iqcf1, Iqch, Irak1bp1,
Irak4, Ireb2, Irf2bpl, Irgq, Irs2, Irx2, Irx5, Isca1, Isca2, Iscu, Isl2, Ist1, Isy1, Itga6, Itga8, Itgad, Itgb1, Itgb3bp, Itgb4, Itgb8, Itln1, Itpk1, Itpr1, Itprid1, Itprip,
Ivd, Izumo4, Jakmip2, Jam2, Jam3, Jaml, Jarid2, Jkamp, Jkampl, Jmjd1c, Jmjd6, Jmjd8, Josd2, Jpt1, Jtb, Jun, Kalrn, Kansl1, Kansl2, Kansl3, Kat2b, Kat5, Kat6b, Kat7, Kat8,
Katna1, Katnal1, Katnal2, Katnb1, Katnbl1, Kbtbd3, Kbtbd4, Kbtbd6, Kcna1, Kcnab1, Kcnh2, Kcnh8, Kcnj16, Kcnk3, Kcnn2, Kcnt2, Kctd1, Kctd10, Kctd11, Kctd14, Kctd7, Kctd9, Kdm1a, Kdm2b, Kdm3a,
Kdm4a, Kdm5a, Kdm6a, Kdm8, Kdsr, Khdc4, Khdrbs1, Khsrp, Kiaa0895, Kidins220, Kif11, Kif13a, Kif18b, Kif19b, Kif20a, Kif20b, Kif21a, Kif22, Kif2a, Kif2c, Kif9, Kifap3, Kifbp, Kit, Klc2,
Klc4, Klf10, Klf3, Klf5, Klf7, Klf9, Klhdc2, Klhdc4, Klhdc8a, Klhdc8b, Klhdc9, Klhl18, Klhl24, Klhl25, Klhl34, Klhl4, Klhl5, Klrb1a, Klrd1, Kmt2a, Kmt2b, Kmt2d, Kmt2e, Kmt5a, Kmt5b,
Kmt5c, Knl1, Knstrn, Kpna2, Kri1, Krr1, Krtap10-34, Krtap12-22, Krtcap2, Krtdap, Ksr2, Kti12, Ktn1, Kxd1, Kyat1, Kyat3, L3hypdh, Lama1, Lamb3, Lamtor1, Lamtor2, Laptm4a, Large1, Lbh, Lbhd1,
Lca5, Lce3a, Lclat1, Lcmt1, Lcorl, Ldb1, Lemd1, Lemd2, Leng8, Leprot, Letmd1, Lfng, Lgals3, Lgmn, Lhfpl4, Lhfpl7, Lhpp, Lhx2, Lhx9, Lig1, Lig3, Lig4, Limch1, Limd2, Limk1,
Limk2, Lims1, Lin28a, Lin9, Lins1, Lipc, Litaf, Lix1, Lix1l, Llgl1, Llgl2, Lmbr1l, Lmbrd1, Lmf1, Lmna, Lmnb1, Lmnb2, Lmo4, Lmo7, Lmtk3, Lnpep, Lonp1, Lonrf1, Lpar1, Lpar6,
Lpin1, Lpp, Lratd1, Lrba, Lrfn4, Lrif1, Lrig1, Lrmda, Lrp1, Lrp8, Lrrc1, Lrrc20, Lrrc24, Lrrc27, Lrrc34, Lrrc36, Lrrc40, Lrrc41, Lrrc45, Lrrc46, Lrrc49, Lrrc51, Lrrc57, Lrrc58, Lrrc61,
Lrrc66, Lrrc74b, Lrrc8a, Lrrc8b, Lrrc8c, Lrrc8d, Lrrc9, Lrrcc1, Lrrfip2, Lrriq4, Lrrk1, Lrrn4, Lrrtm2, Lrrtm3, Lrtm1, Lsamp, Lsm10, Lsm14b, Lsm4, Lsm7, Lsp1, Ltn1, Luc7l, Luzp1, Ly6h,
Lypd6, Lyrm1, Lyrm4, Lysmd1, Lyst, Lzts1, Lzts2, M6pr, Macf1, Mad1l1, Mad2l1, Madd, Maea, Maf, Maf1, Mafa, Maff, Mafg, Maged1, Mageh1, Magi1, Magi3, Magoh, Maip1, Mal,
Mall, Mamdc4, Maml1, Mamstr, Man1b1, Man1c1, Man2a1, Manea, Manf, Maob, Map1a, Map1lc3a, Map1lc3b, Map2k2, Map2k3, Map2k6, Map2k7, Map3k10, Map3k12, Map3k2, Map3k3, Map3k8, Map3k9, Map4k4, Map7d1,
Map7d2, Map9, Mapk10, Mapk6, Mapk8ip2, Mapk8ip3, Mapkapk2, Mapkapk5, Mapkbp1, Mapre1, Mapre2, Mapre3, Marchf10, Marchf4, Marchf5, Marcks, Maskbp3, Mast2, Mast3, Mastl, Matn4, Mavs, Max, Mb21d2, Mbd2,
Mbd3, Mbd4, Mbd5, Mbd6, Mbnl1, Mbnl2, Mboat2, Mboat7, Mbp, Mbtd1, Mcc, Mcl1, Mcm3, Mcm6, Mcm7, Mcoln1, Mcrip1, Mctp1, Mcts1, Mcur1, Mdga2, Mdh2, Mdk, Mdm4, Mdn1,
Mecom, Mecp2, Mecr, Med1, Med13, Med16, Med22, Med25, Med26, Med29, Med31, Megf8, Megf9, Mei4, Meis1, Meis2, Mepce, Mesd, Met, Mettl15, Mettl16, Mettl23, Mettl25, Mettl26, Mettl27,
Mettl3, Mettl4, Mettl5, Mex3c, Mfhas1, Mfsd1, Mfsd11, Mfsd2b, Mgat1, Mgat3, Mgat4a, Mgat4b, Mgat4c, Mgat5b, Mgme1, Mia2, Mical1, Micos10, Micos13, Micu2, Micu3, Mid1, Midn, Mief2, Mif,
Miga2, Milr1, Minar2, Mindy1, Mindy2, Mindy3, Mipep, Mis18a, Mis18bp1, Mitd1, Mitf, Mkks, Mkrn1, Mkrn3, Mkx, Mlc1, Mlec, Mlf1, Mllt3, Mlxipl, Mmab, Mmachc, Mmd, Mmd2, Mme,
Mmel1, Mn1, Mns1, Mnt, Mob3a, Mob4, Mobp, Mon1b, Morn1, Morn2, Morn4, Mpdu1, Mpdz, Mplkip, Mpnd, Mpst, Mpv17, Mpv17l2, Mpz, Mpzl3, Mrc2, Mrm2, Mrnip, Mroh1, Mroh5,
Mroh8, Mrpl1, Mrpl10, Mrpl12, Mrpl14, Mrpl18, Mrpl2, Mrpl21, Mrpl23, Mrpl24, Mrpl28, Mrpl30, Mrpl34, Mrpl35, Mrpl37, Mrpl44, Mrpl45, Mrpl50, Mrpl51, Mrpl53, Mrpl58, Mrpl9, Mrps10, Mrps11, Mrps14,
Mrps17, Mrps18a, Mrps18c, Mrps22, Mrps30, Mrps5, Mrrf, Mrs2, Msantd3, Msh3, Msh6, Msl1, Msto1, Mt1, Mtap, Mtch1, Mtcl2, Mtcl3, Mtco2, Mtcp1, Mtdh, Mtf2, Mtg1, Mthfd1, Mthfd1l
